microRNA set: DNA replication, removal of RNA primer (GO:0043137)
Species: Homo sapiens
Database: miEAA, GO Annotations indirect mature

microRNAs (123):
- hsa-miR-18a-3p
- hsa-let-7b-5p
- hsa-miR-3613-3p
- hsa-miR-6720-5p
- hsa-miR-4486
- hsa-let-7g-5p
- hsa-miR-520a-3p
- hsa-miR-6770-5p
- hsa-miR-125b-5p
- hsa-miR-526b-3p
- hsa-miR-548an
- hsa-miR-4284
- hsa-let-7e-5p
- hsa-miR-331-3p
- hsa-miR-192-5p
- hsa-let-7c-5p
- hsa-miR-25-3p
- hsa-miR-5087
- hsa-let-7i-5p
- hsa-miR-6807-5p
- hsa-miR-4251
- hsa-miR-6747-3p
- hsa-miR-939-3p
- hsa-miR-520f-3p
- hsa-miR-6499-5p
- hsa-miR-6729-5p
- hsa-miR-7977
- hsa-miR-215-5p
- hsa-miR-302e
- hsa-miR-17-5p
- hsa-miR-302a-3p
- hsa-miR-20b-5p
- hsa-miR-8054
- hsa-miR-4795-5p
- hsa-miR-520b-3p
- hsa-miR-302d-3p
- hsa-miR-34a-5p
- hsa-miR-548n
- hsa-miR-202-3p
- hsa-miR-6884-5p
- hsa-miR-4793-3p
- hsa-miR-520d-3p
- hsa-miR-6888-5p
- hsa-miR-548ah-5p
- hsa-miR-18b-3p
- hsa-miR-6823-3p
- hsa-miR-548k
- hsa-miR-1253
- hsa-miR-6849-3p
- hsa-miR-4480
- hsa-miR-520c-3p
- hsa-miR-324-3p
- hsa-miR-24-3p
- hsa-miR-665
- hsa-miR-2114-3p
- hsa-miR-4478
- hsa-miR-26b-5p
- hsa-miR-140-5p
- hsa-miR-6719-3p
- hsa-miR-193a-3p
- hsa-miR-183-5p
- hsa-miR-193b-3p
- hsa-miR-484
- hsa-miR-892b
- hsa-miR-106b-5p
- hsa-miR-3929
- hsa-miR-6124
- hsa-miR-7703
- hsa-miR-6800-3p
- hsa-miR-544b
- hsa-let-7a-5p
- hsa-miR-4324
- hsa-miR-548g-3p
- hsa-miR-340-5p
- hsa-miR-4722-3p
- hsa-miR-378a-5p
- hsa-miR-628-5p
- hsa-miR-142-5p
- hsa-miR-3609
- hsa-miR-7162-3p
- hsa-miR-885-5p
- hsa-miR-4796-3p
- hsa-miR-4500
- hsa-miR-3178
- hsa-miR-610
- hsa-let-7d-5p
- hsa-miR-302c-3p
- hsa-miR-4458
- hsa-miR-548c-3p
- hsa-miR-508-5p
- hsa-miR-6868-5p
- hsa-miR-20a-5p
- hsa-miR-373-3p
- hsa-miR-651-3p
- hsa-miR-4684-5p
- hsa-miR-106a-5p
- hsa-miR-1200
- hsa-miR-766-3p
- hsa-miR-372-3p
- hsa-miR-5590-3p
- hsa-miR-6512-3p
- hsa-miR-3157-3p
- hsa-miR-186-5p
- hsa-miR-1199-3p
- hsa-miR-6727-3p
- hsa-miR-4649-5p
- hsa-miR-580-5p
- hsa-miR-520e-3p
- hsa-miR-7160-5p
- hsa-miR-3074-5p
- hsa-miR-661
- hsa-miR-93-5p
- hsa-miR-519d-3p
- hsa-let-7f-5p
- hsa-miR-7152-5p
- hsa-miR-98-5p
- hsa-miR-302b-3p
- hsa-miR-548av-5p
- hsa-miR-8055
- hsa-miR-4293
- hsa-miR-1229-3p
- hsa-miR-548av-3p
- hsa-miR-485-5p
